Organism: Homo sapiens
Source: Enrichr library HuBMAP ASCTplusB augmented 2022
Set type: marker genes of a cell type
Resource: https://hubmapconsortium.github.io/ccf-asct-reporter/

Genes (102):
UNC13C, CDKL5, HTR3B, C4orf50, TMEM130, CNDP1, PRLHR, CFAP74, PHACTR3, GPR83, KSR2, KBTBD12, GLT1D1, GABRG1, CYP46A1, GABRA2, ANKS1B, UNC80, A2ML1, PDE1B, MRO, RPS6KA5, TNR, SEC14L5, FAM153CP,
SCN2B, WFDC1, OTUD7A, NPFFR1, C8orf34, GLRA3, MGAT4C, HCN1, MCF2L2, RFPL1, DLG2, RUNDC3A, RP11-327P2.7, SPTB, UPP2, NOS1, BCAS1, LGI1, RYR3, SRARP, HS3ST4, ARHGDIG, GPR37L1, ENPP6, SLC24A2,
SLC24A4, PRKN, PNMA8B, KIF6, PGBD5, MAGI2, FRRS1L, FAM153A, REPS2, SLC13A5, SIDT1, CELF5, ASPA, CACNA1A, SLC12A5, DLGAP3, ERICH3, ADRA1A, RP11-586D19.1, MYH7B, ACSL6, SLC7A14, FADS6, CFAP221, CACNB2,
PRMT8, GABRA4, GLB1L3, ACSBG1, KCNT1, SLC26A8, SGSM1, MOBP, ADCY2, FAM153B, SVOP, MAS1, SYT5, PTPN5, NWD1, CAMK2A, KCNB1, NALCN, BCO2, SCN3B, AGBL4, CACNB4, FBXO40, TRPM6, ALDH1L1,
TMEM266, CAMK1G

Set: Inh L1-6 LAMP5 CA1 - Brain
